quinine chemotaxis defective
Caenorhabditis elegans, WormBase phenotype annotations

Failure to execute the characteristic response to the bitter tastant quinine, as defined by control animals. In C. elegans, quinine is typically repellent.

Identifier: WBPhenotype:0000630
Parent terms: is a aqueous negative chemotaxis defective; is a quinine chemotaxis variant

Genes whose perturbation gives this phenotype (4):
- grk-2 (G protein-coupled receptor kinase 2): (allele) WBPaper00013467; (allele) WBPaper00035961
- heri-1 (Chromo domain-containing protein): (allele) WBPaper00028963
- rgs-3 (RGS domain-containing protein;Regulator of G-protein signaling rgs-3): (allele) WBPaper00028963
- W02B3.8 (ncRNA): (allele) WBPaper00035961
